Organism: Homo sapiens
Source: ChEA3 tissue library, brain
Content: genes co-expressed with the factor in samples of this tissue

Co-expressed genes (299):
AF011889.5 SCAMP1 RP11-403I13.4 OR3A3 AC213203.1 FAM25A UGT2A3 CTD-2547E10.6 LGALS9DP RP11-351O2.2 RP11-382B18.5 RP11-506K19.1 C3orf85 OOSP1 UGT2B17 RP11-192I24.1 GS1-259H13.13 RP11-403I13.9 RP11-588H23.5 AC007389.1 AC027682.1 RP11-215A19.2 SAA2-SAA4 DUXAP8 RP1-172N19.1
IGHG4 RP5-944M2.4 TSSK1B IFITM4P OR6E1P XXBAC-BPG181B23.6 NLRP3P1 RP11-885B4.2 C11orf97 RP1-73A14.1 RP11-100G15.10 AC055876.1 PIK3R6 RP11-672F9.1 RP3-465N24.5 IGHG2 RP11-69H7.2 ENPP7P3 MBL3P TRPC5OS KRTAP5-2 RNASE2 TP53TG3 ST3GAL1P1 CD48
ASCL5 BMS1P7 LA16C-60H5.7 CLDN34 RP11-369J21.13 CTD-2285G11.1 RP11-206L10.8 RP11-20P5.2 AC093724.2 RPSAP35 TP53TG3D RP11-788A1.1 CEACAM20 SPINK7 PVALEF RP11-249L12.1 GLUD1P6 AL008723.1 RP11-392E22.5 ZBTB45P1 CSPG4P5 ZNF705A NUDT3 KHDRBS2 OR8T1P
SYT14P1 DEFB109B ALPI ACSM4 SEC22B YTHDF3 ABCB1 RP11-368M16.7 RNASE3 RP11-496I2.5 OR5BK1P PPP1R2 RP11-32B5.2 CD177P1 MMP12 OR5BT1P SNAPC5P1 GUCY2C GJB4 OR2C3 HAPSTR1 AC018755.18 DEFB112 RP11-346J10.2 GPR79P
XXBAC-BPG32J3.20 RP11-1223D19.2 TP53BP1 FAM238A FAM86KP FNBP1L IGLC1 XPR1 TUBB RP11-403P17.5 AC023908.1 MRPS18CP6 FERD3L DEFB109A RP11-495P10.10 KRT6C RP11-486O13.5 OR5AH1P EIF4G2 RP11-403F21.4 AL590763.16 TUBA1A RP11-303G3.6 PPP1R2P2 RP11-763B22.3
ACSM5P1 CSNK1A1 PDZK1P1 CCDC179 RP11-343C2.9 AC010547.9 GRIFIN KRT13 RP11-903H12.5 RP11-402G3.5 ZKSCAN5 RP11-175I6.1 TMEM139 RP4-809F18.1 GNG2 RP11-353N4.5 REG3A AL365273.1 DMBT1 RP11-402G3.3 DPYSL2 RP11-402P6.9 SNX18P26 FAM91A3P CDX1
CTD-2267D19.7 TRIM26BP CEP170 KRT4 RP11-100G15.12 AC005041.11 RP11-84A14.6 RP11-402P6.13 SBNO1 FAM91A1 DUXAP9 CSPG4P11 CD19 GNAI3 VENTXP7 OR10AC1 RP11-106M3.2 TRIM80P PRSS2 RP11-131M6.1 RP11-141C7.5 INHCAP EEF1G FER1L6 EFR3B
CPSF1P1 UOX CRNN C1QTNF3-AMACR RP11-73B2.6 PFN1P4 RP11-690I21.3 SLC6A21P RP11-248C1.3 DEFB109D RP11-508N22.9 ENPP7P4 AC004381.8 RP11-605P22.1 RP11-301M17.1 ZFP90 VPS11 GOLGA8M STMN1 KIDINS220 RP11-23J9.7 RPL23AP1 NBEAP3 CH17-478G19.2 CDK3
RP11-397G17.1 TMEM33 STRIP1 DMRT1 NEFL DMTF1 AC010642.2 RFPL1 RIMKLB IGKJ2 BCL11A BMS1P3 ATF2 AC138028.1 PARGP1 ANKRD62P1 MLLT11 ZNF532 AASDHPPT HMGCS1 ZFP92 BMS1P21 R3HDM2 ZP3RP DDX5
MAGED2 EPM2AIP1 GLG1 TAOK1 LILRA3 PCED1B NREP RP11-98J23.2 TNF BRS3 RP11-23J9.6 FAM231D EIF4E SEC16B TADA1 OGA RP11-123K3.4 CRMP1 TAS2R12P DCAF7 ZNF45 TSC22D2 RP11-572P18.1 RPS21P4 ARID2
YWHAZ PGAP1 RP11-384K6.6 FDFT1 KDM2B BNIP3L R3HDM2P1 CTNND1 SAR1A PHIP MGAM2 DLG5 PFN1P3 FMO2 RP11-15B24.3 EIF4B RP11-1277A3.2 RP11-50E11.2 TAAR9 ADAM6 CSPG4P10 RBM4 NEURL4 AKAIN1 SUGT1
MRPL42 RNF186 CBX5 SS18L1 NUPR2 TGIF2LY RLF GRPEL2 KIZ PSMC1P2 AC073135.8 CICP6 DNM1P51 CAND1 DCX LY6D MORF4L1 ERCC6L CCDC190 SLC25A24P1 BP-2171C21.2 ERICH6 ZNF286A PATE2

Transcription factor: ZNF512 (zinc finger protein 512)
